cell cycle and growth arrest (M31)
Homo sapiens, Blood transcription modules (Li and others, 2014)

Genes (12):
CXCL8, PPP1R15A, THBS1, TNFAIP3, IL1B, IL1A, JUNB, OSM, DUSP1, GADD45B, SIK1, RARA
